nucleotide-sugar transmembrane transporter activity
Drosophila melanogaster, Gene Ontology annotations

Enables the transfer of a nucleotide-sugar from one side of a membrane to the other. A nucleotide-sugar is any nucleotide in which the distal phosphoric residue of a nucleoside 5'-diphosphate is in glycosidic linkage with a monosaccharide or monosaccharide derivative.

Identifier: GO:0005338
Parent terms: is a organophosphate ester transmembrane transporter activity; is a nucleobase-containing compound transmembrane transporter activity; is a carbohydrate derivative transmembrane transporter activity
Child terms with annotated genes: pyrimidine nucleotide-sugar transmembrane transporter activity (6); purine nucleotide-sugar transmembrane transporter activity (2)
Aspect: molecular function
Evidence codes: ISS sequence or structural similarity

Genes annotated directly: enables, ISS (4):
- CG42322 (uncharacterized protein)
- CG8195 (uncharacterized protein)
- CG5281 (uncharacterized protein)
- Tango9 (Transport and Golgi organization 9)

Further genes annotated to more specific terms (7):
CG14511, Efr, frc, meigo, nac, senju, Ugalt
